Organism: Homo sapiens
Source: Gene Ontology annotations
Aspect: molecular function
Evidence codes: IDA direct assay

Genes annotated directly (1):
- ABCC3 (ATP binding cassette subfamily C member 3): enables, IDA (has input methotrexate; part of xenobiotic transport; has input leukotriene C4; part of xenobiotic transport) PMID:19334674

Further genes annotated to more specific terms (12):
- SLC22A1 (solute carrier family 22 member 1)
- SLCO1B1 (solute carrier organic anion transporter family member 1B1)
- SLCO4A1 (solute carrier organic anion transporter family member 4A1)
- SLC22A7 (solute carrier family 22 member 7)
- SLC22A8 (solute carrier family 22 member 8)
- ABCC4 (ATP binding cassette subfamily C member 4 (PEL blood group))
- SLCO2A1 (solute carrier organic anion transporter family member 2A1)
- SLCO3A1 (solute carrier organic anion transporter family member 3A1)
- SLC22A2 (solute carrier family 22 member 2)
- SLCO2B1 (solute carrier organic anion transporter family member 2B1)
- SLC22A6 (solute carrier family 22 member 6)
- SLC22A11 (solute carrier family 22 member 11)

GO term: icosanoid transmembrane transporter activity
Enables the transfer of icosanoids from one side of a membrane to the other.
Identifier: GO:0071714
Synonyms: eicosanoid transmembrane transporter activity
Parent terms: is a lipid transmembrane transporter activity
Child terms with annotated genes: prostaglandin transmembrane transporter activity (12)
